GO term: estrogen 16-alpha-hydroxylase activity
Species: Macaca mulatta
Database: Gene Ontology annotations
Description: Catalysis of the reaction: estrogen + reduced [NADPH--hemoprotein reductase] + O2 = 16-alpha-hydroxyestrogen + oxidized [NADPH--hemoprotein reductase] + H2O.
Identifier: GO:0101020
Synonyms: oestrogen 16-alpha-hydroxylase activity
Parent terms: is a steroid hydroxylase activity; is a oxidoreductase activity, acting on paired donors, with incorporation or reduction of molecular oxygen, reduced flavin or flavoprotein as one donor, and incorporation of one atom of oxygen
Aspect: molecular function
Evidence codes: IBA biological aspect of ancestor; IEA electronic annotation; ISS sequence or structural similarity

Genes annotated directly (5):
- CYP1A1 (cytochrome P450 family 1 subfamily A member 1): enables, IEA; ISS
- CYP1A2 (cytochrome P450 family 1 subfamily A member 2): enables, IEA
- CYP1B1 (cytochrome P450 family 1 subfamily B member 1): enables, IEA
- CYP3A4 (cytochrome P450 3A64): enables, IBA; IEA
- CYP3A43 (cytochrome P450 family 3 subfamily A member 43): enables, IEA; IBA
